GTEx Breast 20-29 vs 50-59
Homo sapiens, Harmonizome dataset GTEx Tissue-Specific Aging Signatures

aging signature described by "GTEx [Tissue] [Background Age] vs [Sample Age]" (Genotype Tissue Expression)

Set type: tissue sample
Association: gene-tissue sample associations by differential expression of gene across tissue samples
Measurement: gene expression by RNA-seq

Decreased expression (1):
- PPP1R1B (protein phosphatase 1 regulatory inhibitor subunit 1B)
